decreased lung cholesterol level
Mus musculus, Mouse Genome Informatics, Mammalian Phenotype annotations of single-gene genotypes

less than normal amount in the lung of the principal sterol of vertebrates and the precursor of many steroids, including bile acids and steroid hormones; it is a component of the plasma membrane lipid bilayer and of plasma lipoproteins and can be found in all animal tissues

Identifier: MP:0031631
Synonyms: decreased pulmonary cholesterol level; reduced lung cholesterol level; reduced pulmonary cholesterol level
Parent terms: is a decreased cholesterol level; is a abnormal lung cholesterol level

Genes whose perturbation gives this phenotype (2):
- Cyp27a1 (cytochrome P450, family 27, subfamily a, polypeptide 1): Cyp27a1<tm1Elt>/Cyp27a1<tm1Elt> PMID:11001949
- Dhcr7 (7-dehydrocholesterol reductase): Dhcr7<tm1Gst>/Dhcr7<tm1Gst> PMID:15005800
